Organism: Arabidopsis thaliana
Source: Gene Ontology annotations
Aspect: biological process
Evidence codes: IBA biological aspect of ancestor; IMP mutant phenotype

Genes annotated directly (2):
- AT3G44326 (F-box family protein): acts upstream of or within, IMP PMID:28505379 | involved in, IBA
- AT2G27310 (F-box family protein): involved in, IBA

Further genes annotated to more specific terms (5):
BIA1, BEN1, AT1G60995, CES, BKI1

GO term: regulation of steroid metabolic process
Any process that modulates the frequency, rate or extent of the chemical reactions and pathways involving steroids.
Identifier: GO:0019218
Synonyms: regulation of steroid metabolism
Parent terms: is a regulation of lipid metabolic process
Regulates: regulates steroid metabolic process
Child terms with annotated genes: negative regulation of steroid metabolic process (1); positive regulation of steroid metabolic process (1); regulation of steroid biosynthetic process (5)
